Organism: Homo sapiens
Source: Enrichr library DisGeNET
Set type: genes associated with a disease
Resource: https://www.disgenet.org

Genes (34):
- CD151 (CD151 molecule (Raph blood group))
- COL17A1 (collagen type XVII alpha 1 chain)
- COL7A1 (collagen type VII alpha 1 chain)
- DSC2 (desmocollin 2)
- DSC3 (desmocollin 3)
- DSP (desmoplakin)
- DST (dystonin)
- ERBIN (erbb2 interacting protein)
- EXPH5 (exophilin 5)
- FERMT1 (FERM domain containing kindlin 1)
- FLII (FLII actin remodeling protein)
- HSPG2 (heparan sulfate proteoglycan 2)
- ITGA3 (integrin subunit alpha 3)
- ITGA6 (integrin subunit alpha 6)
- ITGB4 (integrin subunit beta 4)
- JUP (junction plakoglobin)
- KLHL24 (kelch like family member 24)
- KRT14 (keratin 14)
- KRT18 (keratin 18)
- KRT5 (keratin 5)
- LAD1 (ladinin 1)
- LAMA3 (laminin subunit alpha 3)
- LAMB3 (laminin subunit beta 3)
- LAMC2 (laminin subunit gamma 2)
- LDLR (low density lipoprotein receptor)
- MMP1 (matrix metallopeptidase 1)
- PATJ (PATJ crumbs cell polarity complex component)
- PKP1 (plakophilin 1)
- PLEC (plectin)
- RPS27A (ribosomal protein S27a)
- SDC2 (syndecan 2)
- SLCO1B3 (solute carrier organic anion transporter family member 1B3)
- TGM5 (transglutaminase 5)
- TP53 (tumor protein p53)

Set: Epidermolysis Bullosa
